# protein histidine phosphatase activity

Organism: Caenorhabditis elegans
Source: Gene Ontology annotations
Aspect: molecular function
Evidence codes: IBA biological aspect of ancestor; IDA direct assay

Catalysis of the reaction: protein histidine phosphate + H2O = protein histidine + phosphate.

Genes annotated directly (1):
- phip-1 (Sex-regulated protein janus-B): enables, IDA (has input gpb-1) PMID:36278516; IBA

Identifier: GO:0101006
Parent terms: is a phosphoprotein phosphatase activity; is a hydrolase activity, acting on phosphorus-nitrogen bonds
